Organism: Rattus norvegicus
Source: miEAA, GO Annotations indirect mature

microRNAs (2):
rno-miR-29a-3p, rno-miR-21-5p

microRNA set: ankyrin repeat binding (GO:0071532)
